Set: M2 Macrophage Heart Mouse
Species: Mus musculus
Database: Enrichr library CellMarker 2024
Set type: marker genes of a cell type
Resource: http://bio-bigdata.hrbmu.edu.cn/CellMarker/

Genes (9):
Arg1, Ccr2, Cd163, Clec10a, Cx3cr1, Folr2, Il10, Il1rn, Mrc1
